lymphangioleiomyomatosis
Homo sapiens, DISEASES (Jensen lab), knowledge channel; confidence from 1 to 5

A lung disease that is characterized by progressive cystic destruction of the lung and lymphatic abnormalities, frequently associated with renal angiomyolipomas.

Identifier: DOID:3319
Synonyms: LAM; lung lymphangioleiomyomatosis; lymphangioleiomyomatoses; lymphangiomyomatoses; lymphangiomyomatosis; pulmonary lymphangioleiomyomatosis
Parent terms: is a perivascular epithelioid cell tumor; is a lung disease; is a Lymphangiomyoma

Genes annotated directly (2):
- TSC1 (TSC complex subunit 1): confidence 5, MedlinePlus
- TSC2 (TSC complex subunit 2): confidence 5, MedlinePlus
